# DOA1

Organism: Saccharomyces cerevisiae
Source: YeastEnrichr library PPI Hubs BioGRID 2018
Set type: interaction partners of the named gene

Genes (52):
- ADH6 (NADP-dependent alcohol dehydrogenase)
- ADR1 (DNA-binding transcription factor ADR1)
- ALD5 (aldehyde dehydrogenase (NAD(P)(+)) ALD5)
- ARI1 (carbonyl reductase (NADPH-dependent) ARI1)
- CDC48 (AAA family ATPase CDC48)
- CEX1 (COPI-interacting protein CEX1)
- DCP2 (decapping enzyme complex catalytic subunit)
- DIG1 (Dig1p)
- DPB2 (DNA polymerase epsilon noncatalytic subunit)
- FIN1 (Fin1p)
- FZO1 (mitofusin)
- GIS2 (mRNA-binding translational activator GIS2)
- GSP1 (Ran GTPase GSP1)
- GSP2 (Ran GTPase GSP2)
- HCA4 (RNA-dependent ATPase HCA4)
- HSE1 (ESCRT-0 subunit protein HSE1)
- HUA1 (Hua1p)
- ISW1 (chromatin-remodeling ATPase ISW1)
- LCB4 (sphinganine kinase LCB4)
- MSK1 (lysine--tRNA ligase MSK1)
- NAB2 (mRNA-binding protein NAB2)
- NPL4 (nuclear protein localization protein 4)
- OSH6 (oxysterol-binding protein OSH6)
- OTU1 (ubiquitin-specific protease OTU1)
- PAA1 (polyamine acetyltransferase)
- RPA135 (DNA-directed RNA polymerase I core subunit RPA135)
- RPA190 (DNA-directed RNA polymerase I core subunit RPA190)
- RPC40 (DNA-directed RNA polymerase core subunit RPC40)
- RPL38 (60S ribosomal protein eL38 RPL38)
- RPN11 (proteasome regulatory particle lid subunit RPN11)
- RPN9 (proteasome regulatory particle lid subunit RPN9)
- RPO31 (DNA-directed RNA polymerase III core subunit RPO31)
- RPS31 (ubiquitin-40S ribosomal protein eS31 RPS31 fusion protein)
- SAR1 (Arf family GTPase SAR1)
- SHP1 (protein phosphatase regulator SHP1)
- SMT3 (SUMO family protein SMT3)
- SOF1 (rRNA-processing protein SOF1)
- SPT23 (Spt23p)
- SSB2 (Hsp70 family ATPase SSB2)
- TUP1 (chromatin-silencing transcriptional regulator TUP1)
- UBC8 (E2 ubiquitin-conjugating protein UBC8)
- UBI4 (ubiquitin)
- UBP3 (mRNA-binding ubiquitin-specific protease UBP3)
- UBX2 (Ubx2p)
- UBX4 (Ubx4p)
- UBX6 (Ubx6p)
- UBX7 (Ubx7p)
- UFD1 (polyubiquitin-binding protein UFD1)
- VMS1 (Vms1p)
- VPS27 (ESCRT-0 subunit protein VPS27)
- VTS1 (Vts1p)
- WSS1 (metalloendopeptidase WSS1)
